Organism: Homo sapiens
Source: DSigDB
Evidence: ChEMBL activity

Targets (6):
- AQP4 (aquaporin 4)
- CYP1A2 (cytochrome P450 family 1 subfamily A member 2)
- CYP2C19 (cytochrome P450 family 2 subfamily C member 19)
- CYP2C9 (cytochrome P450 family 2 subfamily C member 9)
- CYP2D6 (cytochrome P450 family 2 subfamily D member 6 (gene/pseudogene))
- CYP3A4 (cytochrome P450 family 3 subfamily A member 4)

Compound: phenytoin
